congenital hydrocephalus 1
Xenopus tropicalis, Alliance of Genome Resources disease annotations

A congenital hydrocephalus that has material basis in homozygous mutation in the CCDC88C gene on chromosome 14q32.

Identifier: DOID:0070682
Synonyms: HYC1; nonsyndromic hydrocephalus, autosomal recessive 1
Parent terms: is a autosomal recessive disease; is a congenital hydrocephalus
Evidence codes: IEA electronic annotation

Associated genes (1):
- ccdc88c (coiled-coil domain containing 88C): implicated via orthology, IEA based on CCDC88C (Hsa)
